Gene list: eif4e
Species: Homo sapiens
Database: Harmonizome dataset Phosphosite Textmining Biological Term Annotations
Description: eukaryotic translation initiation factor 4E. The protein encoded by this gene is a component of the eukaryotic translation initiation factor 4F complex, which recognizes the 7-methylguanosine cap structure at the 5' end of cellular mRNAs. The encoded protein aids in translation initiation by recruiting ribosomes to the mRNA. Association of this protein with the 4F complex is the rate-limiting step in translation initiation. Three transcript variants encoding different isoforms have been found for this gene. [provided by RefSeq, Jan 2012] (NCBI Entrez Gene Database, 1977)
Set type: biological term
Association: protein-biological term associations by occurrence of biological term in abstracts of publications describing phosphosite on protein
Measurement: association by text-mining

Genes (34):
- STAT3 (signal transducer and activator of transcription 3)
- AKT1 (AKT serine/threonine kinase 1)
- H3C1 (H3 clustered histone 1)
- RPS6KB1 (ribosomal protein S6 kinase B1)
- MTOR (mechanistic target of rapamycin kinase)
- MAPK14 (mitogen-activated protein kinase 14)
- EIF4B (eukaryotic translation initiation factor 4B)
- PPP2R5A (protein phosphatase 2 regulatory subunit B'alpha)
- PIN1 (peptidylprolyl cis/trans isomerase, NIMA-interacting 1)
- MKNK1 (MAPK interacting serine/threonine kinase 1)
- EIF2S2 (eukaryotic translation initiation factor 2 subunit beta)
- RPS6 (ribosomal protein S6)
- EIF4G1 (eukaryotic translation initiation factor 4 gamma 1)
- TP53 (tumor protein p53)
- PRKCE (protein kinase C epsilon)
- MAPK1 (mitogen-activated protein kinase 1)
- STAT1 (signal transducer and activator of transcription 1)
- EIF2S1 (eukaryotic translation initiation factor 2 subunit alpha)
- MKNK2 (MAPK interacting serine/threonine kinase 2)
- PCBP1 (poly(rC) binding protein 1)
- CDK1 (cyclin dependent kinase 1)
- EIF2B5 (eukaryotic translation initiation factor 2B subunit epsilon)
- GSK3B (glycogen synthase kinase 3 beta)
- EIF4E (eukaryotic translation initiation factor 4E)
- FOXO1 (forkhead box O1)
- HHEX (hematopoietically expressed homeobox)
- JAK2 (Janus kinase 2)
- EIF4EBP2 (eukaryotic translation initiation factor 4E binding protein 2)
- MAPK3 (mitogen-activated protein kinase 3)
- EIF4EBP1 (eukaryotic translation initiation factor 4E binding protein 1)
- BAD (BCL2 associated agonist of cell death)
- TSC2 (TSC complex subunit 2)
- PRKCD (protein kinase C delta)
- PRKAA1 (protein kinase AMP-activated catalytic subunit alpha 1)
